GO term: negative regulation of rDNA heterochromatin formation
Species: Aspergillus nidulans FGSC A4
Database: Gene Ontology annotations
Description: Any process that decreases the rate, frequency, or extent of ribosomal DNA heterochromatin formation.
Identifier: GO:0061188
Synonyms: negative regulation of ribosomal DNA heterochromatin assembly; negative regulation of ribosomal DNA heterochromatin formation
Parent terms: is a negative regulation of heterochromatin formation; is a regulation of rDNA heterochromatin formation
Regulates: negatively regulates rDNA heterochromatin formation
Aspect: biological process
Evidence codes: IBA biological aspect of ancestor

Genes annotated directly (1):
- ANIA_04694 (protein ctiF): involved in, IBA
